Gene list: TG(14:1(9Z)/15:0/20:3n6)
Species: Homo sapiens
Database: Harmonizome dataset HMDB Metabolites of Enzymes
Link: http://www.hmdb.ca/metabolites/HMDB47758
Set type: metabolite
Association: protein-metabolite associations by manual literature curation
Measurement: association by literature curation

Genes (34):
- APOA1 (apolipoprotein A1)
- APOA4 (apolipoprotein A4)
- APOA5 (apolipoprotein A5)
- APOB (apolipoprotein B)
- APOC3 (apolipoprotein C3)
- APOE (apolipoprotein E)
- CD36 (CD36 molecule (CD36 blood group))
- CEL (carboxyl ester lipase)
- CES1 (carboxylesterase 1)
- CETP (cholesteryl ester transfer protein)
- CPT1A (carnitine palmitoyltransferase 1A)
- CPT1B (carnitine palmitoyltransferase 1B)
- CPT2 (carnitine palmitoyltransferase 2)
- DGAT1 (diacylglycerol O-acyltransferase 1)
- DGAT2 (diacylglycerol O-acyltransferase 2)
- LIPA (lipase A, lysosomal acid type)
- LIPC (lipase C, hepatic type)
- LIPE (lipase E, hormone sensitive type)
- LIPF (lipase F, gastric type)
- LIPG (lipase G, endothelial type)
- LPL (lipoprotein lipase)
- MGLL (monoglyceride lipase)
- MOGAT1 (monoacylglycerol O-acyltransferase 1)
- MOGAT2 (monoacylglycerol O-acyltransferase 2)
- MOGAT3 (monoacylglycerol O-acyltransferase 3)
- MTTP (microsomal triglyceride transfer protein)
- P4HB (prolyl 4-hydroxylase subunit beta)
- PLB1 (phospholipase B1)
- PNLIP (pancreatic lipase)
- PNLIPRP1 (pancreatic lipase related protein 1)
- PNLIPRP2 (pancreatic lipase related protein 2 (gene/pseudogene))
- PNPLA3 (patatin like domain 3, 1-acylglycerol-3-phosphate O-acyltransferase)
- PNPLA4 (patatin like domain 4, phospholipase and triacylglycerol lipase)
- SLC27A1 (solute carrier family 27 member 1)
